NEMF
Homo sapiens, miEAA, NPInter precursor

microRNAs (3):
hsa-mir-194-2, hsa-mir-107, hsa-mir-6838
